# regulation of cardiac muscle contraction

Organism: Homo sapiens
Source: Gene Ontology annotations
Aspect: biological process
Evidence codes: IBA biological aspect of ancestor; IDA direct assay; IEA electronic annotation; IMP mutant phenotype; ISS sequence or structural similarity; TAS traceable author statement

Any process that modulates the frequency, rate or extent of cardiac muscle contraction.

Genes annotated directly (19):
- ANK2 (ankyrin 2): involved in, IMP PMID:15178757
- BMP10 (bone morphogenetic protein 10): involved in, IMP PMID:17921333
- CALM1 (calmodulin 1): involved in, IMP PMID:23040497
- CALM2 (calmodulin 2): involved in, IMP PMID:23040497
- CALM3 (calmodulin 3): involved in, IMP PMID:23040497
- CAV3 (caveolin 3): involved in, IMP PMID:17275750
- GJA5 (gap junction protein alpha 5): involved in, IMP PMID:16790700; IMP PMID:22247482; IMP PMID:23348765
- HCN4 (hyperpolarization activated cyclic nucleotide gated potassium channel 4): involved in, IMP PMID:12750403
- MIR1-1 (microRNA 1-1): involved in, IDA (occurs in cardiac muscle cell) PMID:19131648
- MIR200C (microRNA 200c): acts upstream of, IMP PMID:29373717
- NKX2-5 (NK2 homeobox 5): involved in, IEA; ISS PMID:8900537
- NOS1 (nitric oxide synthase 1): involved in, TAS PMID:9892689
- P2RX4 (purinergic receptor P2X 4): involved in, IMP PMID:11606481; IMP PMID:15130891
- PRKACA (protein kinase cAMP-activated catalytic subunit alpha): involved in, TAS PMID:23507255
- RNF207 (ring finger protein 207): acts upstream of, ISS | involved in, IBA
- RYR2 (ryanodine receptor 2): involved in, IMP PMID:11159936
- SCN10A (sodium voltage-gated channel alpha subunit 10): involved in, IMP PMID:20062061; IEA
- SMAD7 (SMAD family member 7): involved in, ISS; IEA
- TNNI3K (TNNI3 interacting kinase): involved in, IMP PMID:24925317; IBA

Genes annotated directly: involved in, IEA (5):
- ADORA1 (adenosine A1 receptor)
- ADRA1A (adrenoceptor alpha 1A)
- ADRA1B (adrenoceptor alpha 1B)
- EHD3 (EH domain containing 3)
- SCN5A (sodium voltage-gated channel alpha subunit 5)

Further genes annotated to more specific terms (62):
- DSC2 (desmocollin 2)
- MYBPC3 (myosin binding protein C3)
- HRC (histidine rich calcium binding protein)
- AKAP9 (A-kinase anchoring protein 9)
- ATP2A2 (ATPase sarcoplasmic/endoplasmic reticulum Ca2+ transporting 2)
- STC1 (stanniocalcin 1)
- JPH2 (junctophilin 2)
- ASPH (aspartate beta-hydroxylase)
- RANGRF (RAN guanine nucleotide release factor)
- CTNNA3 (catenin alpha 3)
- ADCY10 (adenylate cyclase 10)
- UCN (urocortin)
- ADRB3 (adrenoceptor beta 3)
- CAV1 (caveolin 1)
- PKP2 (plakophilin 2)
- CLIC2 (CLIC family member 2)
- DLG1 (discs large MAGUK scaffold protein 1)
- GSTM2 (glutathione S-transferase mu 2)
- JPH1 (junctophilin 1)
- ACE2 (angiotensin converting enzyme 2)
- NPPA (natriuretic peptide A)
- MIR30E (microRNA 30e)
- MIR133A1 (microRNA 133a-1)
- DSP (desmoplakin)
- PLN (phospholamban)
- GATA4 (GATA binding protein 4)
- ZC3H12A (zinc finger CCCH-type containing 12A)
- SUMO1 (small ubiquitin like modifier 1)
- KCNJ2 (potassium inwardly rectifying channel subfamily J member 2)
- ADRB2 (adrenoceptor beta 2)
- PDE4B (phosphodiesterase 4B)
- MYH7B (myosin heavy chain 7B)
- JPH3 (junctophilin 3)
- FKBP1C (FKBP prolyl isomerase family member 1C)
- ATP1A2 (ATPase Na+/K+ transporting subunit alpha 2)
- CHGA (chromogranin A)
- CACNA1C (calcium voltage-gated channel subunit alpha1 C)
- ATP2A1 (ATPase sarcoplasmic/endoplasmic reticulum Ca2+ transporting 1)
- RGS2 (regulator of G protein signaling 2)
- DSG2 (desmoglein 2)
- TRDN (triadin)
- SLC8A1 (solute carrier family 8 member A1)
- FKBP1A (FKBP prolyl isomerase 1A)
- MIR448 (microRNA 448)
- HSP90AA1 (heat shock protein 90 alpha family class A member 1)
- FGF13 (fibroblast growth factor 13)
- BIN1 (bridging integrator 1)
- PDE4D (phosphodiesterase 4D)
- SLC9A1 (solute carrier family 9 member A1)
- ATP1B1 (ATPase Na+/K+ transporting subunit beta 1)
- TNNI3 (troponin I3, cardiac type)
- DMD (dystrophin)
- PIK3CG (phosphatidylinositol-4,5-bisphosphate 3-kinase catalytic subunit gamma)
- SRI (sorcin)
- KCNQ1 (potassium voltage-gated channel subfamily Q member 1)
- CAMK2D (calcium/calmodulin dependent protein kinase II delta)
- JUP (junction plakoglobin)
- FKBP1B (FKBP prolyl isomerase 1B)
- JPH4 (junctophilin 4)
- GSTO1 (glutathione S-transferase omega 1)
- TRPM4 (transient receptor potential cation channel subfamily M member 4)
- CASQ2 (calsequestrin 2)

Identifier: GO:0055117
Parent terms: is a regulation of striated muscle contraction; is a regulation of heart contraction
Regulates: regulates cardiac muscle contraction
Child terms with annotated genes: regulation of cardiac muscle contraction by calcium ion signaling (32); negative regulation of cardiac muscle contraction (7); positive regulation of cardiac muscle contraction (9); regulation of cardiac muscle cell contraction (38)
